# regulation of respiratory gaseous exchange

Organism: Gallus gallus
Source: Gene Ontology annotations
Aspect: biological process
Evidence codes: IEA electronic annotation

Any process that modulates the frequency, rate or extent of the process of gaseous exchange between an organism and its environment.

Genes annotated directly (1):
- PASK (PAS domain containing serine/threonine kinase): involved in, IEA

Further genes annotated to more specific terms (6):
- MTG1 (mitochondrial ribosome associated GTPase 1)
- TSHZ3 (teashirt zinc finger homeobox 3)
- MTG2 (mitochondrial ribosome associated GTPase 2)
- PHOX2B (paired like homeobox 2b)
- FTO (FTO, alpha-ketoglutarate dependent dioxygenase)
- GRP (gastrin releasing peptide)

Identifier: GO:0043576
Parent terms: is a regulation of multicellular organismal process
Regulates: regulates respiratory gaseous exchange by respiratory system
Child terms with annotated genes: regulation of respiratory system process (5); positive regulation of respiratory gaseous exchange (1)
